Organism: Arabidopsis thaliana
Source: Gene Ontology annotations
Aspect: biological process
Evidence codes: IDA direct assay

Genes annotated directly (1):
- DGAT2 (diacylglycerol acyltransferase family): acts upstream of or within, IDA PMID:24663078

Further genes annotated to more specific terms (32):
GPAT9, AT3G61680, WSD1, AT3G49200, LPPepsilon2, OST1, FOP1, PDAT, AT1G57600, HB2, TAG1, AT1G73600, DGAT3, AT3G49210, AT5G53380, WRI1, AT5G16350, PES2, AT3G26820, AT5G22490, LPPgamma, PES1, LPLAT2, LPLAT1, AT2G38995,
AT5G41130, LPPepsilon1, AT3G49190, AT3G02030, AT5G41120, AT1G72110, AT5G12420

GO term: neutral lipid biosynthetic process
The chemical reactions and pathways resulting in the formation of neutral lipids, lipids only soluble in solvents of very low polarity.
Identifier: GO:0046460
Synonyms: neutral lipid anabolism; neutral lipid biosynthesis; neutral lipid formation; neutral lipid synthesis
Parent terms: is a neutral lipid metabolic process; is a lipid biosynthetic process
Child terms with annotated genes: acylglycerol biosynthetic process (33)
